Organism: Homo sapiens
Source: Harmonizome dataset GeneRIF Biological Term Annotations
Set type: biological term
Association: gene-biological term associations from literature-supported statements describing functions of genes
Measurement: association by literature curation

Genes (12):
- ACE2 (angiotensin converting enzyme 2)
- CCL2 (C-C motif chemokine ligand 2)
- CFTR (CF transmembrane conductance regulator)
- GOPC (golgi associated PDZ and coiled-coil motif containing)
- IL1A (interleukin 1 alpha)
- IL1B (interleukin 1 beta)
- MIR155 (microRNA 155)
- MUC5B (mucin 5B, oligomeric mucus/gel-forming)
- SFTPA1 (surfactant protein A1)
- SFTPC (surfactant protein C)
- TGFB1 (transforming growth factor beta 1)
- TLR9 (toll like receptor 9)

Gene list: fibrosisassociated
